Term: renal cortex (part 3 of 3)
Species: Sus scrofa
Database: TISSUES (Jensen lab), experiments channel; confidence from 1 to 5
Description: Cortex of kidney.
Identifier: BTO:0001166
Parent terms: part of kidney
Aspect: BrendaTissueOBO

Genes annotated directly: confidence 1, Array, continued:
RPRD1B, LUC7L, PLPP5, TMEM170A, CDH22, LRTM2, LRP10, GNAI1, COL12A1, USF1, NUP155, MAN1C1, VKORC1L1, GLCE, SNX1, SUPT20H, C1orf198, CHRDL1, NEMF, ETS2, EMX2, NR2C2, GC, IDH3A, SELENON,
ALKBH6, BEX3, HS6ST2, LRIG2, LOC110258642, ENO4, FAM120C, LAMC3, UBR2, PTPRE, UMPS, ARMC1, CHMP2B, CASD1, EMC2, PDCD5, TST, CSNK1G1, HGSNAT, H2AC20, CZIB, PRSS36, SPINT1, RPAP2, ABCA5,
PUF60, VPS53, PSME4, LOC100522401, DENND5A, RFC5, SLC10A3, DAG1, BCL2L11, BAIAP2, PHEX, ADCY6, CISD3, PTOV1, PEBP4, MPDU1, CD55, ISCA2, PPP6C, CCN2, MAN1A1, SYNE4, RUNX1T1, RBL1, CFH,
LRRC45, NTN4, PDGFD, DNAJC13, AGPAT2, PSMB1, C1QA, ANGPTL2, PAXBP1, NT5C2, TTC13, TAB3, GPR107, ARFIP1, SRSF6, HSF2BP, ELN, ARID1A, PIK3C2B, CARNMT1, PRM1, SEMA5A, TTLL1, PLAGL1, A0A286ZS34_PIG,
SELENOO, TOP2B, SLC61A1, WASL, PANK4, PPP1R12B, DCP1A, BICDL1, PERM1, NME6, HOXA5, TTC7B, LAMA4, LZTS2, ERG, SLC22A17, LACC1, CSPP1, SPTLC3, CD99L2, CRACD, RC3H1, RBBP7, RBPJ, MECOM,
MAMLD1, STK17B, SPAST, XPO5, TANGO2, PRKAR2B, ZNF326, EFTUD2, SVIL, TOP2A, MOSPD3, MARVELD2, DGCR8, DOC2A, LOC102164547, STX5, PKIA, C1QTNF6, CTPS2, TWF2, GFPT1, CDK12, GGCX, DECR2, CUEDC2,
SESN1, RNPEPL1, KCNC3, SPECC1L, DCAF17, PTPN14, EIF4A3, FKBP15, PLK2, GAMT, PTPN21, LRRC40, CDK16, MED9, SSH1, CDAN1, NCKAP1, ARFGEF3, HERC4, SLC13A2, CYBB, NQO2, HADHB, FGD4, KDM5B,
GARRE1, DNAJA2, MBIP, HRH4, COL4A1, MEGF9, LMF1, DNAJC15, AP3S2, SPATA17, PIK3R5, CDC7, EHD4, INPP5A, AGL, ANGEL1, DENND4C, RFK, CD86, HSPG2, TNRC18, DALRD3, PRKN, IRAK4, MAPK6,
ACAD11, PSMC5, ERP29, C1orf115, CLDN3, PYROXD2, XPO1, ZMYM5, SLC60A1, RIT1, CREBBP, ZFAND5, GSTA4, DNAJC16, RIN3, TAX1BP3, CLEC3B, ASAH1, SPCS3, UBTD1, CHST11, ST3GAL2, PA2G4, CDK5RAP2, SLC19A1,
KITLG, SNF8, CYB561, ADAM9, TMEM222, STARD8, CBX5, IFI30, REPS2, UBXN1, KIF16B, HOXA10, EIF3E, LOC100522130, PEX6, AGTRAP, MRPL3, MCRIP2, TP23, CRYAB, TSLIG3A, SETD2, LOC100525350, TRAF1, MFNG,
DDHD2, DCTN1, GMPR2, ABCA9, ZCCHC24, ZNRF3, PCNX4, LRRC41, MFN2, CCNC, CCHCR1, SLC38A5, PPP1R1A, DXO, SLC16A1, SLCO3A1, VEZT, NDUFAF3, SFXN4, F1S4M2_PIG, TSFM, CDCP1, EIF2B5, SLA-11, NBN,
PPIH, CDK13, NIBAN2, SUPV3L1, DBT, CTF1, ACVR2A, BMP2K, RHOJ, COX17, TOMM7, NIF3L1, POU6F1, BST1, MIR370, HBS1L, INPPL1, ATP6V1H, ACER3, ADAMTS12, PLCE1, LXN, GAREM1, RLIM, PDXK,
LPAR1, ATG3, NUDT21, SMPDL3B, GRSF1, ASCC1, LAMP1, APCDD1L, STK38, ACVR2B, DNAJC14, POLR1H, HPSE, VPS28, FAM168A, PLEKHF1, AGO1, ADAMTS10, TMEM106A, MRPL45, ssc-miR-365-3p, STX6, C12orf4, NAMPT, MYO10,
ARSB, COG8, METTL24, SRSF10, SYNGAP1, CUL3, POP7, RIPOR1, CHCHD3, PRMT5, MAZ, TLCD1, ZNF565, SRD5A1, COL22A1, FAM8A1, TRAF4, PPP2R3A, MIR212, TIMM21, DACT1, COX6B1, TMEM33, NOTCH4, ABCB8,
MRPS5, NRSN2, LRIG3, NDUFB11, DPCD, ANKRD12, CBR4, JAK2, RORA, LOC100622780, HNRNPD, LOC100522887, GUCD1, EIF1, SSBP1, CPE, VCPIP1, CAMK1D, CDH2, KLHL3, ZC3H7A, A0A287B4H3_PIG, RNF125, TMCO1, IP6K1,
PLSCR4, IPO11, PRPF4, ARHGAP29, ERBB3, FRMD4A, BECN1, POLD3, STBD1, AKAP9, CASK, DCT, CCT8, UBP1, DENND2D, USP45, VIRMA, SEC23A, TNRC6A, METTL4, VPS4B, PARP14, PAQR5, ENOSF1, RPP38,
DUSP18, NRM, ABCC5, TEX2, DLD, METTL9, ESF1, LRRC1, NTAQ1, GNPTAB, TOX3, TCEA1, GMFB, ZDHHC17, MORN4, TMEM140, GOLGA3, ACSF2, RSF1, TRIM44, DARS1, GYS1, DNTTIP2, TC2N, YIPF2,
SAR1A, ABRAXAS2, DCUN1D5, MFGE8, RAPGEF2, PPM1F, ASB6, ANXA6, PSME1, GGTA1, GALNT1, TRA2B, TRUB1, HSD17B2, CST3, OSCAR, AIFM2, AQP5, DHX37, TVP23C, COL5A2, RNF149, TOMM34, KCP, MNAT1,
PHKA1, PAK6, MFAP3, ATP5PO, WDR4, AGXT, KDM1A, UBTF, SLC66A2, LEPROT, EGFL8, TNRC6B, GALNT7, CCNB1, KCNJ1, MRPL52, MYBL2, NUP50, AUTS2, ATF3, RIPK2, LOC100153205, TAF15, RAB18, RALBP1,
GYG1, MIR1224, ADORA2A, RABGAP1L, NUDT19, SMAD2, PLOD1, DIXDC1, PPWD1, MIR181B-2, HOXA9, SECISBP2L, ZGPAT, TMEM245, CRB2, DYNC2H1, UBALD1, RALGAPA1, EPC2, PSMD7, PKD2, MIA3, ATP5MK, TLCD3A, ANP32A,
DCAF11, RTL1, HDAC2, PSMD3, GMNN, FABP5, LZTFL1, ECPAS, RHCG, NOVA1, CYB5R1, VPS26A, FADS6, NREP, SPRED1, ODR4, MIR326, DGKD, CD83, TSC22D2, ALKBH5, ESYT1, PIGP, ZMYND11, HNRNPH3,
SUCLA2, UBE3C, MED12L, DENR, ANAPC1, AHCYL1, PHLDA1, ZXDC, EBAG9, HHLA2, SPNS1, CCL21, DDX50, KIAA1549, SUFU, TM4SF18, DLGAP4, PHF12, ARPC5, RGS16, ABHD13, MTUS1, SLC2A8, DDX10, GFUS,
SKIC2, F5, ETFB, LOC100153598, TERF1, SMS, HNF1A, SUPT4H1, MFSD11, PIH1D1, NPPC, UNC5B, CACNG8, TBL2, SPART, ABHD5, TUSC3, FGD1, COX15, XPO6, XYLB, K7GKB8_PIG, ESM1, CLPB, MAPK8,
SLC25A12, APMAP, ESYT2, GPATCH2L, RASAL2, KCNN3, LYZL6, TMEM184C, UBD, BCL9L, SYNPO2L, MADCAM1, TOR3A, SH3BGRL2, LOC100512926, NIPSNAP3A, A0A5G2QDW9_PIG, AMT, MYO5C, PELI2, IL13RA1, C14H12orf43, SHANK1, UGT1A6, MSH4,
CSMD1, PRKCE, HDGFL3, SDSL, RHOQ, CPED1, PPHLN1, SHOC2, SH3PXD2B, IRF3, SECISBP2, SLC6A6, SS18, LOC100153340, AVEN, ADCY5, FXYD6, ARL6IP5, SPON1, NAPA, POLR3A, ITGA9, ZZZ3, ARNT2, SERTAD2,
SPRED2, CHGA, CLEC14A, GALNS, RPL32, GSPT1, SEC24B, CTDNEP1, ANAPC13, TSN, BTD, HLF, NCOA5, AFG2A, RILPL1, CEP350, GTF3C4, AMBP, TMEM259, KRAS, PCM1, KLHL28, NAGA, EIF2S1, ZFYVE1,
WDR31, SNTB1, ATF4, CHURC1, UBE2A, JADE2, DNMT3B, ITGA10, KLHDC3, PDGFC, HGF, NDUFB6, GNAI2, ABI3BP, NTN1, TUT7, PIGB, TEX264, SPG11, KIF1B, COPS5, BSCL2, SENP5, OGFRL1, PLEKHA8,
TXN2, EXPH5, MYH1, CYFIP2, EPHA4, ILDR1, GPRIN1, MAGI3, PSMB3, AGPAT5, LRBA, IFRD1, FAM81A, SET, SNW1, GPAA1, LOC110258620, PIM1, RAB9A, LAMB2, MLXIPL, CDC42BPA, UTP23, FCN2, USP12,
METTL16, HMGB1, POLR1D, SHISA5, CPSF3, A0A5G2QE41_PIG, NDUFA8, NPEPL1, SPPL3, TRERF1, NCK2, MRPL1, CDK19, HNRNPC, AP2B1, WDTC1, PANK1, PIP5K1A, SACK1A, HPGD, ZFC3H1, IYD, IGF2BP2, COQ8A, CXCL16,
TENM1, DLL4, TAP1, ENTPD7, STAT5A, ACAT1, DPP9, FAM234A, KIRREL1, PCF11, DFFA, CSTF3, KATNAL1, PEAK1, TENT5A, PSMF1, TXNDC5, VTA1, NDUFA5, AAMP, LIN7A, ATPAF2, HPN, ASB13, CCNT1,
LRRC19, MGLL, ROCK1, LPGAT1, ARHGEF6, PIGN, FZD5, PWWP3B, SLC25A15, MYO9A, NHS, RBM22, TIA1, ZNF24, MBTD1, TMEM117, OMA1, CSF3R, SNORC, SFMBT2, GJA1, SH3GLB1, THNSL2, SUCO, C1QC,
TXLNG, XIAP, AGXT2, CLDN8, TMEM278, VTI1A, CCDC127, AKAP10, CPLANE1, OTULIN, TBC1D5, SEC61B, ZC3HAV1, CDS1, TTLL3, SND1, ACE2, TRIM39, CIAO2B, GLS, RBM5, GFM1, LRRC8A, EHMT2, SCAMP2,
HNRNPDL, CAPN7, MMUT, EIF4E, SMARCC2, PRKD3, RPS6KC1, UBTD2, THBS2, TRPS1, CD36, MBNL2, FBXO11, TG, ING4, CHD8, CSDC2, LIN52, CAND1, LOC100153468, POLR2M, ANAPC16, CD302, VPS36, AURKA,
DCDC2, TMEM260, PTAR1, BABAM1, MINDY1, NRBP1, RHOB, HMOX2, FAM204A, EP400, NR1D2, CD2AP, PPM1L, MPZL2, NUP133, EIF4A1, N4BP1, ALCAM, PSME2, TRAPPC4, CD34, LSG1, MTHFSD, TBCD, MOSPD2,
RNF167, MADD, ICE2, SYAP1, TUB, CCDC198, SHQ1, VPS13A, ITGB2, ZNF142, ZDHHC7, DNAI3, SYCE2, RRM2B, NOVA2, POLR2B, FBXO3, CLIC5, RBMS1, EGFR, PTPN4, NSUN2, ALDH1L1, SOS1, NAB2,
SLC25A29, LRP12, PDE4B, FRMD6, NUP98, ETS1, SCPEP1, DMPK, SMARCAL1, AR, RCC2, SIRT5, LOC100624152, GAPVD1, VPS37A, ASXL2, MIR192, SRPK1, AATF, TNPO1, MECP2, MTMR7, RAB36, SERTAD3, CLK1,
NLRC5, MRPS34, GRB14, SHISA9, TIMCC, NEK4, ROGDI, WRN, CCDC93, UBLCP1, CSTF1, TNRC6C, TMEM165, SKAP2, F1S0K0_PIG, WDR26, WWC2, MCFD2, SBDS, SHTN1, NME1, DCAF8, TTC14, RABEP1, DNAJC21,
DIPK1A, COX7A2, LATS1, TRIM8, CD109, RNFT2, TMEM63B, PKP4, IPO8, PLAT, RBSN, IGFBP4, ATN1, PDSS2, SERPINH1, GIT2, GCLM, GTF2IRD1, CREB3, PECAM1, SETDB2, PTPRC, RAPGEF4, ZC3H13, PMPCB,
MESD, MYBL1, PRELID3B, PRUNE1, RPL13A, TCAF1, GPBP1, FBXO17, MTCP1, PATZ1, GANC, GPANK1, ZDHHC20, AQP3, ZNF217, RAB4A, TCP1, CRKL, GRK3, TMEM176A, HAUS6, AP4E1, KCTD1, FITM2, PCLO,
COG4, RPP40, CSRNP3, COL6A2, MTSS2, DENND11, MYH15, LOC100513889, RNASE1, METAP1, JUP, OCIAD2, CCT2, ORC3, CD3D, KDM4A, EMP3, COPS3, PARVA, RICTOR, SFXN2, AAR2, CNTLN, UROS, CD63,
B3GALNT2, CCBE1, ATP6V0D1, SALL2, CELF2, ZNF462, TTLL5, CNOT7, DPH5, VEZF1, TTI1, MIR124A-2, RIF1, PARP3, ZNF398, MRTFB, PPP2R5A, SSR3, TTC28, MBP, PEDS1, COG5, ANXA4, SGCE, IAH1,
SIAE, CLPX, ZBTB10, DAB2IP, CYP4F52, EEF2, AASS, ZBTB43, CLASP2, TERF2, CDK5RAP3, ZNF318, RNF103, TUBGCP4, STXBP3, HIC2, OPHN1, GORASP2, MAD2L2, F10, JAZF1, SSBP4, AEBP2, BFAR, LOC100152940,
MCM2, ANAPC5, DACH1, CNOT8, MOCS1, MINPP1, FRMD3, PPIE, GEMIN5, F1SCQ0_PIG, GNG10, ARID4B, MAP1LC3B, PRORP, SPAG1, AZI2, EXOSC10, SH3YL1, GUCY1A1, EXOC6B, OXSM, AKIRIN1, WSB2, NUP210, CEP41,
IFIT5, EDF1, SDE2, ANXA5, AGPS, SEC22C, SLA2, SGCA, ZNF664, SLC71A1, PSKH1, ACADL, PARP4, KDM2A, ANKRD9, DONSON, TMX3, MBTPS2, MAPKBP1, ATE1, NCEH1, NUTF2, DOCK1, ACVR1, RCOR3,
RERE, HERC1, NFKBIL1, GDF9, SGCD, VASH1, TYSND1, KHK, AIF1, APOC3, ST7, PITPNM2, FICD, TM2D2, ATP8A1, WSCD1, TMED4, NPAS2, MRTFA, GP2, HCFC1R1, SCNN1A, CMTM6, NUP85, ARFGEF1,
LDB2, ZNF862, PKHD1, BMP7, SMU1, PPP1R7, RGL2, PCBD1, STRN, CDKN2AIP, CALCOCO1, SMAD3, TBC1D9, SLC41A1, CRAMP1, KIAA0930, CCNK, MGAT5, RNF139, PON2, DLST, C20orf194, ATP6V1B2, SEMA4D, USP30,
ITGB1BP1, VPS33A, UNC45B, BEX1, DUSP11, MPDZ, TIPRL, CAB39L, SOCS5, CCDC43, CEP85, TRIAP1, MXD4, PRSS23, GSTA1, UBXN4, VTN, PLIN2, TEAD3, TMEM185A, MDM2, CNOT11, KMT2D, MIR105-1, ND6,
CPT1B, MYLK, MTMR1, UBE3B, COX5B, GNL2, KIFAP3, CATSPER2, SCARA3, SLC35F6, SLC39A14, DNAJC7, MAGT1, ABHD12, SELENBP1, ZYX, PSMC1, LOC106504189, WWP2, ANKRD60, NEK9, FNBP1L, KANSL1, NUP153, PAPSS2,
SSB, PDZD8, USP4, AFF2, RALB, KRT8, ERGIC1, LRRC58, ADAM12, PPFIBP1, BLTP1, MIR130B, ZNRF2, IPO9, ALDH5A1, RFX3, XPO7, BDH2, NME7, LIN7C, BTBD9, ATP5MC3, PIKFYVE, TNKS, PHKA2,
CWC25, NCAPG2, RNF217, PRRX2, DHFR, RASGRP1, PIP4K2C, FAR1, TMCC3, FAM174B, CCDC97, RPL10A, HSPBAP1, ASB1, RNF11, ESCO1, GSTK1, ZNF134, FBXO40, LSM2, FAM53B, MAP3K3, COG6, KIF2A, ANG,
FBRSL1, FRMD1, SNAPC3, CTDSP2, SMAP1, GPX4, SGPL1, PSMD12, NHERF2, SARS1, ANK3, CEP164, I3LAX9_PIG, NBL1, WDR35, CAPZA2, MARCHF5, TP53BP1, SESN3, CYP2A19, ZNF514, HVCN1, KANSL2, NONO, CCL5,
K7GNK3_PIG, SIKE1, SIDT2, RGS5, RFC2, PDE5A, CSF2RB, DCTD, ZBTB41, KDM8, IKZF5, TPPP, ADAMTSL3, HDAC5, JCAD, NCOR2, EFCAB7, FBXL3, ACSM3, WNK2, CHDH, RBM15, TPRA1, SLC2A3, PLLP,
DPAGT1, DAGLA, SNRNP40, ST7L, TIPARP, CREB1, NME4, KLHL42, CLK2, PCDH9, ZNF609, SNTB2, PABPC1L, PTPN11, RPS25, CACNG4, BLTP3A, DYNLT1, LDHD, CUTA, TDG, ZNF706, MOK, TAPT1, DNAJB2,
PRPF6, UBA5, ZNF384, DDX1, LOC110259162, MEX3A, SUN2, BTRC, HDAC7, SIPA1L1, C1orf74, TRMT10A, RANBP1, TOR1AIP2, TMEM192, PLEK2, SYNE2, ERI3, CDC5L, MTHFD2L, NIN, LOC100157018, FOXQ1, PLEKHA3, NAGK,
SAMD4B, VPS72, CREM, CDC42EP3, PCSK1N, ACTR1B, LMTK2, CCDC50, PEA15, SSTR5, SCAF4, SRP54, TRAF5, LOC100623255, SLC6A17, EFNB2, STRBP, RYK, IPO5, CHST2, TRIM27, AGMO, APOA1, BCAP31, FTCD,
SRSF7, ECHDC1, PIGA, USP2, TCEANC, CDYL, RRAGC, TLR2, RFC3, IL17B, SLC30A1, ZNF148, ADAM19, SORBS1, CHIC1, AHNAK2, POM121C, FRRS1, NAA35, GRIFIN, WDR70, RAP2C, C12orf49, ILK, SEMA4G,
ZNF518B, PCLAF, COL5A1, RPS8, ATG13, LYST, SCAMP5, GPD1, MIR503, TMOD3, SPO11, GPATCH2, TRA2A, PCDH7, SAP30L, SRSF3, TRADD, RASSF8, SORBS2, ARAF, ACP1, FCER1G, SSH3, AGA, BHLHE41,
ZBTB22, CLMN, AK2, GNA12, LOC100523624, CHSY1, MIR324, CPEB2, SEMA3B, SLC25A27, DCTN5, L2HGDH, TET1, EAF2, WDR47, ST3GAL1, DLL1, EIF4E3, ACLY, PHF11, MMS19, PALS1, CRYM, ABCB10, APOD,
NFASC, TRMT6, SP2, PHYHD1, PRRT1, SLC2A10, TRIT1, BCR, ITGB1, TMEM231, DNAJC1, ATP2C1, FARP1, BICRAL, TSPAN14, ARMC9, RPL12, GPRASP3, GBA3, WBP1L, PSMD6, RPS18, ZZEF1, MOB1B, TAF4,
CCT6A, DSPP, LOC100515643, ERLEC1, NUP205, SUOX, NOCT, AGPAT4, PREP, NR1D1, AP2A1, RHNO1, SAV1, TSEN15, BRD4, F9, ZFP64, TMEM41B, PPP1R3C, SRSF11, LOC100302368, SEPTIN5, KCNC2, MIR342, CIAPIN1,
TGFBRAP1, GFAP, SERPINE2, HOXD8, PHACTR2, ATAD2B, PDPK1, PUS10, UBALD2, COL2A1, CWF19L1, RBKS, DNM3, SBNO2, NID2, AFF4, FAM3B, SLC31A2, DIAPH2, BDP1, ING2, RWDD4, ASB7, ENTPD1, EAPP,
ARHGEF2, TP53INP2, KPNA5, SETD7, ACTL6A, KDM1B, MRPL13, SCUBE1, MGMT, SUGCT, EIF3J, RTN4R, CLEC2D, YPEL1, ITGA2, MDM4, LRP6, PDK2, SCNN1G, TMEM183A, PERP, LONP2, KANSL3, CAPZA1, INHA,
UBL7, ECE1, A0A287B6P1_PIG, SEC14L1, PDCD11, CTSS, TWSG1, GINM1, UPTI, TARDBP, MAP3K7, NECTIN1, ANKRD28, RNF181, NFYC, CLDN16, ULK1, CDK20, TMEM43, TRIO, PRKAG1, FAM120B, CNOT2, RAC2, F1RNZ2_PIG,
CFAP97, AMD1, HYCC2, PGM2, SMTNL2, TM2D3, LARP4B, RADIL, MAML3, PGAP6, ATP10D, CCDC88C, CHI3L1, NEDD1, SETD5, PLP2, ADPGK, COA4, FAM135A, UBE2N, FBXL4, LSMEM2, MIR195, ADCYAP1R1, PAPPA,
MYO5A, SLC5A8, COQ4, GAS6, NCKAP5L, CDIP1, APH1A, PLOD2, ssc-miR-139-5p, FMO3, COQ9, PPP2R5C, ERH, TMEM268, RNF111, C1QL4, ARID1B, MIEF1, PLXDC1, PDCD4, DCAF6, DYRK1B, SLC44A1, PDLIM5, GRTP1,
TDRD3, UBE4B, VMA12, SMARCC1, BTBD1, CSRP2, ARHGAP32, C9orf72, HACL1, ABCF3, USP10, LOC100737265, ATOSA, ELF2, SLC9A6, BLMH, NDFIP1, EVC, SMTN, DZANK1, HIGD1A, FUS, EDRF1, SENP3, COL11A2,
SEC24C, MRPL50, ELMO2, NECTIN3, MARVELD3, ARL1, SNX29, LOC110257159, C1GALT1, ZNF511, NRBF2, OGFOD1, PYGO1, CABCOCO1, MAPKAPK2, KIF21A, F1RJS7_PIG, RAB6A, HEATR5A, CHST3, GHRHR, ARID5B, KLHL13, PREX1, ANKRD13C,
TMPRSS2, SPTAN1, ERBB2, ATP2B4, HEMK1, HPS3, DDR2, PITPNA, SLC2A12, ADAM10, ELL2, LRRC20, CIB1, RAN, PLK4, ZBTB7C, OSTC, PARP16, CHMP2A, TSPAN33, ZNF436, KANK1, HLCS, PHLPP1, HHAT,
DEDD, DEFB1, ICE1, MIEN1, RPL24, NFX1, RAB23, NDEL1, FNDC3A, KAT6B, RND3, REEP3, UQCC2, HAS1, INTS6, NNT, PSPC1, NOC3L, ANKIB1, ABHD3, TMEM203, SLC5A9, PRKAB2, EMC3, VPS41,
TRAP1, TMEM128, UST, U2SURP, FUNDC2, CREBRF, FIS1, SLC38A6, FUOM, CELA2, LDLRAD4, MCMBP, TMTC3, MTF2, OSBPL10, MAL, ATP7A, WDR11, COQ6, NRXN2, TRDMT1, SOBP, PTGIS, CNRIP1, CPLX1,
RNF5, NPC2, ITGB5, BRD10, NES, MON1A, ERGIC2, ENOX2, DENND1B, BAG5, ELOVL6, RALA, UBE2Z, RAB27B, UBXN7, SLC4A11, GTF2A1, SCO1, ZFYVE21, THAP5, SMCO3, ELP2, PRPF39, POC1B, DES,
ST6GALNAC2, METTL6, RCOR1, TRIM9, GID8, RELCH, ANOS1-2, IARS2, GLIS2, ISG12(A), CALD1, WWC1, PPIG, CCDC71, ANAPC7, LRIG1, CRYBB3, CREBZF, COMMD1, TMEM214, TEP1, MYD88, LDB1, SLC25A4, LOX,
SLC33A1, DPP6, NSDHL, SRGAP2, VCAM1, ZMYND8, CD4, RGL1, DNAJB11, AKAP12, SLC19A2, CTBP2, POMT2, CD2, OXR1, DYNLL1, RPS6KB1, NIPAL1, TPK1, HSD11B2, HR, SLC30A7, P2RX5, PRKAA2, PARP2,
TMEM248, SUDS3, PLA2G2C, ZNF280C, GUF1, TAOK2, ETV6, LRCH4, SLC35A5, CHUK, LOC110259080, TMEM184B, DROSHA, ICA1L, TOM1L1, TADA3, ZRANB2, PRKAA1, SGMS1, RAD21, PPP6R3, HDHD2, ATP2B3, BRPF1, LOC102165849,
E2F4, TTLL10, CSGALNACT2, LPAR4, LUC7L3, ENO1, GLYCTK, DGKQ, AAK1, MMP15, CHORDC1, DNASE1L3, UGGT1, WAPL, CINP, CADM1, GOSR2, PRR13, TJP2, MTF1, KLHDC2, INO80, TNPO3, RNPS1, NIPBL,
BOLA3, ATG5, MED12, ZBTB16, TSPAN11, GNB5, DOCK7, EMC1, METTL1, MYO5B, UTP3, RB1, ARNT, DNAJC10, TTC39A, HOXB3, MTDH, RGS6, VEGFD, GRIA3, OR13G1, BCKDK, POPDC3, LTN1, RPS27,
ATP9A, UGP2, IL4R, TLE4, MTA3, ZBP1, ANKRD34C, SAP30BP, NMD3, ACP5, NFKBIZ, STOX2, FBXO32, ERI2, PNPLA2, SMO, STK3, EFCAB14, BLOC1S2, SERINC3, ENG, ORMDL1, ZER1, NKRF, COPB2,
TMA7, C5orf24, UTP4, KATNA1, SRP9, LOC100521688, AMOTL1, MAP2, CYP1A1, CLPTM1L, ATIC, UBE2W, GRB2, SNAI2, OGDH, WBP11, PPP1R16B, ALAS1, ENTREP1, CNTFR, FOXO4, LOC100514909, PPP4R3A, IRAK1, WASF2,
LIX1L, HIP1R, CHMP4A, KCTD2, EPC1, CIC, REPS1, ARHGAP21, BAIAP2L2, DDX21, LOC100523244, HCCS, GAP43, PNRC1, TEC, LACTB2, AGER, PDAP1, NCOA7, MANF, PTGR2, SLC25A16, RBPMS, PHYHIPL, GGA1,
RPS6KA3, DDHD1, SLC36A1, CCDC148, EPCAM, LANCL2, MPPE1, TMEFF2, RET, SRCAP, SLC39A11, WWTR1, RNASET2, WDR59, CARD10, GNPTG, ATP1A4, NLN, A0A287B6B5_PIG, MARCHF6, TFEC, HIF1AN, COX10, THOC2, TMEM67,
STK36, PDP1, AP2M1, KYAT1, PHETA1, RAP1GAP2, LMF2, AOPEP, FOXN4, CHMP3, NACC1, TNFAIP3, PLEKHM3, SLC26A6, MAD2L1BP, SEC61A1, RAB22A, LOC100515534, TFB1M, RIOK3, SLC38A2, MYNN, DCAKD, OFD1, KCTD5,
PAF1, MIF4GD, BCL6, GOT1, CDKN2B, FOXP2, YBX1, AMIGO1, SPINT2, ATP6V0D2, SERBP1, PPP2R1B, RBPMS2, RTF1, ANKRD27, CLUH, LRRC3C, AS3MT, HSPH1, HDGF, F1RHI4_PIG, GPM6B, VBP1, HAND2, FAM171A1,
CTH, NR1H4, REXO5, LSM14A, XK, DCP1B, TRAM2, SLC38A12, LOC100524144, BTAF1, VPS4A, SMARCA1, AUP1, KDELR1, DNAJB12, TCF21, ZNF106, JARID2, KLHDC10, MAP3K21, ZNF827, NUCB1, CRYZL1, ACSL4, ZNF618,
LHB-2, CCDC39, GOLGA1, ANO6, DTNA, EBF1, MLXIP, MRRF, RAB29, ADD1, GTPBP1, PSEN2, CSTF2T, MLF2, FCHO2, RTN4IP1, HMGXB4, RAB15, STAG1, FAF1, HDDC3, ANKRD6, NUS1, TCTN1, FKBP10,
RMI2, STON2, VPS13D, SERPINB9, NSFL1C, SLC35E3, RPLP1, FKBP4, NCBP1, SLC10A7, ATG7, SLC35G1, RGPD4, TANC2, GRAMD2A, UBE2K, FAABTP, CCT4, TBL1XR1, TSPYL2, GBF1, SUPT3H, TATDN2, MIR133B, FUCA2,
DENND1A, SPOCK2, HYKK, CPNE1, TMED8, ANO10, ARHGAP18, HNRNPAB, SLC25A43, RAB11FIP3, DACT2, STAMBP, BBC3, LOC100154128, PIGU, PPA1, KCNJ8, RGMA, AARS1, TANC1, TUFM, ANKRD16, PEX11A, TNFRSF11A, ABI1,
GRHPR, BABAM2, ST6GALNAC4, ACTR8, FRZB, MRPS26, BID, BRIX1, MGAT4A, ASPNAT, NUAK1, MIR338, ZNF572, PRKCH, MAP3K2, RBBP9, SDK1, HMGCS1, ASPH, HYOU1, RAI14, TRAK2, MIER3, SMNDC1, BRK1,
HEYL, HEBP1, IBTK, PPP2R2A, SCLY, NKTR, LOC100153366, MCM3AP, FAXDC2, SMIM11, NTN5, AKAP11, NASP, SLC41A3, ATXN7, LRP11, PITPNB, SLC25A37, APOA4, MIR107, LOC100510975, LOC100738642, TMEM98, SNX2, FBXW11,
CNTF, NABP2, OGN, ZYG11B, FRMD4B, PIK3AP1, ASAP2, GOLM2, F1RIK6_PIG, VMA21, RIC1, NIT2, LDLRAP1, H2AC12, SGK3, RASIP1, HINT1, MAPK14, UCHL5, PRMT2, GATAD1, NCALD, A0A5G2RBJ3_PIG, TMTC1, ST3GAL3,
ANKS1A, NRDC, PLOD3, IRF2, ERC1, CHPF2, RPP30, NEO1, MRPL38, SCFD1, TNFRSF18, GALNT2, AFDN, TRIM66, SZRD1, THSD7A, INO80D, SIM1, SLC29A3, FA2H, FRY, F1RW79_PIG, ARHGAP31, COL18A1, CYRIA,
CEP68, CD1D, MRPL43, RENBP, SEC61A2, M6PR, SRPX, PHRF1, LEO1, MRPS2, SOX17, MMP2, RTF2, GIGYF1, FAIM2, TP53BP2, PLEKHA6, PES1, HERC2, DMTF1, MIMS2, NAP1L1, RBBP6, BPHL, SCRN1,
ORMDL3, EIF1AY, KDM6A, KYNU, SLIRP, EXT1, FAM114A2, RAPGEF1, SEC23IP, MEGF6, DENND6A, MORN2, TFRC, MRPL47, PPP1R15A, SUSD3, MSI2, PJA2, MYO6, GABARAPL2, INVS, MED14, ZSCAN26, C4A, MTMR2,
STAM, OAS2, TTYH3, SIGIRR, SLC10A2, SQLE, PEMT, UPF3B, BCL9, METAP2, ARHGAP28, VSIG4, ADGRF1, ORMDL2, SMIM15, ABHD17C, ATG2B, FEZ2, OXCT1, EXOSC6, LRRN4, CABIN1, TBC1D1, HABP4, SPI1,
ELF1, LMO4-2, TRPM6, RPP21, DERL1, PCNA, DLAT, DHX15, BIN1, GCN1, SERPINE1, DNAJA1, WDR43, HEATR5B, PARD3B, OPTN, PPIL3, F8A1, PANK3, TMUB1, HMOX1, SH3GL2, PLXNB1, SDF4, NDUFB4,
OSBPL1A, PDSS1, TGFBR1, SEPTIN2, GNB2, MRPL39, ZNF770, CSNK2A2, BMP4, SLC25A17, XBP1, WASHC1, HOOK3, UGCG, ZFPM2, ENTPD5, SLC30A5, NXT2, SCFD2, CCDC71L, PAFAH2, SLC17A5, CDA, NEU1, GSK3A,
CFAP300, ADGRG7, LRPPRC, SLC25A21, SDF2, DGKH, QTMAN, SEC11A, COPS8, KMT2C, PCYT1A, ssc-miR-455-3p, PTPRB, ATRAID, CELSR1, ARHGEF9, LOC102158088, FBXL19, HSPE1, RFLNA, MINK1, SLC5A4, SRGN, DCHS1, RPL27A,
ERMP1, CAMK2G, PELO, ABTB3, CYP3A22, CAVIN3, MBD2, KIF13B, LOC100156664, FCSK, MORC2, ZFP36L2, SMARCA4, FBXO33, SCYL2, SNX30, IQCE, NR2F1, TLN1, MRPL19, ATF7, REPIN1, GPHN, SGK2, FCF1,
TESK1, SFRP1, SCAND1, PSMD10, RBM48, LIMS1, OSTM1, BRCA1, PSMD8, ANTKMT, HYCC1, CLRN3, NAV1, TBC1D23, RBM8A, CHMP4C, PPCS, DDIT3, IFNGR1, CBL, VAPA, ARMCX2, YWHAH, CHRNA3, DOP1A,
CHMP5, MRC2, C1orf53, RHOH, FASTKD4, SLC27A2, SLC43A2, ANXA7, TM4SF20, CYC1, ADGB, SOCS3, PSMD1, KLHL22, NPEPPS, ACER2, FANK1, MFSD6, MKNK1, LHPP, TRMT2A, VNN1, VHL, A0A5G2QED1_PIG, KAT8,
FBH1, FGFR1OP2, POLH, MAPKAPK5, SMARCB1, PTPN9, BRD3, RETREG1, CYP24A1, KDM5A, FAM76A, AFG1L, YWHAG, LOC100524855, ACKR3, SH3RF1, ARPC4, MRPS24, ABTB1, SRSF2, PPP1R9A, MCM8, ANKRD52, EMC10, RAB11FIP5,
LSM6, DLG1, SOX13, CDK9, PAFAH1B2, KAT6A, MID1, GRB7, ZRANB1, MGP, TNFRSF12A

Genes annotated directly: confidence 3, Array (76):
- ABLIM1 (actin binding LIM protein 1)
- ACSS3 (acyl-CoA synthetase short chain family member 3)
- ACTB (actin beta)
- AKR1A1 (aldo-keto reductase family 1 member A1)
- ALDOB (aldolase, fructose-bisphosphate B)
- ANPEP (alanyl aminopeptidase, membrane)
- AOC1 (amine oxidase copper containing 1)
- APLP2 (amyloid beta precursor like protein 2)
- APP (amyloid beta precursor protein)
- ATP1A1 (ATPase Na+/K+ transporting subunit alpha 1)
- ATP5F1B (ATP synthase F1 subunit beta)
- ATP5MC1 (ATP synthase membrane subunit c locus 1)
- ATP6 (ATP synthase F0 subunit 6)
- ATP6V1B1 (ATPase H+ transporting V1 subunit B1)
- ATP8 (ATP synthase F0 subunit 8)
- BSG (basigin)
- CES3 (carboxylesterase 3)
- CFL1 (cofilin 1)
- COX1 (cytochrome c oxidase subunit I)
- COX2 (cytochrome c oxidase subunit II)
- COX3 (cytochrome c oxidase subunit III)
- CTSH (cathepsin H)
- CYTB (cytochrome b)
- DAB2 (DAB adaptor protein 2)
- DDX39B (DExD-box helicase 39B)
- EEF1A1 (eukaryotic translation elongation factor 1 alpha 1)
- EHHADH (enoyl-CoA hydratase and 3-hydroxyacyl CoA dehydrogenase)
- EIF4H (eukaryotic translation initiation factor 4H)
- ELOVL5 (ELOVL fatty acid elongase 5)
- FBP1 (fructose-bisphosphatase 1)
- FKBP1A (FKBP prolyl isomerase 1A)
- FTL (ferritin light chain)
- FXYD2 (FXYD domain containing ion transport regulator 2)
- GAPDH (glyceraldehyde-3-phosphate dehydrogenase)
- GATM (glycine amidinotransferase)
- GNAS (GNAS complex locus)
- GPI (glucose-6-phosphate isomerase)
- HAO2 (hydroxyacid oxidase 2)
- HSD17B8 (hydroxysteroid 17-beta dehydrogenase 8)
- HSPA8 (heat shock protein family A (Hsp70) member 8)
- IGF2 (insulin like growth factor 2)
- IGFBP5 (insulin like growth factor binding protein 5)
- ITM2B (integral membrane protein 2B)
- JAK1 (Janus kinase 1)
- KMO (kynurenine 3-monooxygenase)
- LAMP2 (lysosomal associated membrane protein 2)
- LGMN (legumain)
- LOC100521743 (cubilin-like)
- LRP2 (LDL receptor related protein 2)
- MDH1 (malate dehydrogenase 1)
- MDH2 (malate dehydrogenase 2)
- MUC13 (mucin 13, cell surface associated)
- ND1 (NADH dehydrogenase subunit 1)
- ND2 (NADH dehydrogenase subunit 2)
- ND3 (NADH dehydrogenase subunit 3)
- ND4 (NADH dehydrogenase subunit 4)
- ND5 (NADH dehydrogenase subunit 5)
- NFAT5 (nuclear factor of activated T cells 5)
- PDHA1 (pyruvate dehydrogenase E1 subunit alpha 1)
- PGK1 (phosphoglycerate kinase 1)
- RPS3 (ribosomal protein S3)
- SDHB (succinate dehydrogenase complex iron sulfur subunit B)
- SELENOP (selenoprotein P)
- SLC25A5 (solute carrier family 25 member 5)
- SLC31A1 (solute carrier family 31 member 1)
- SLC4A4 (solute carrier family 4 member 4)
- SLC6A8 (solute carrier family 6 member 8)
- SLC7A7 (solute carrier family 7 member 7)
- SLC7A8 (solute carrier family 7 member 8)
- ssc-miR-10a-5p
- SSR2 (signal sequence receptor subunit 2)
- TLR3 (toll like receptor 3)
- TMBIM6 (transmembrane BAX inhibitor motif containing 6)
- TMEM59 (transmembrane protein 59)
- UMOD (uromodulin)
- YWHAB (tyrosine 3-monooxygenase/tryptophan 5-monooxygenase activation protein beta)
